Organism: Homo sapiens
Source: ChEA3 tissue library, ovary
Content: genes co-expressed with the factor in samples of this tissue

Co-expressed genes (300):
MRPL48P1, GJD4, CCDC116, RHOT1P1, AC009274.6, NOC2LP2, RP11-96L14.7, CTD-2057J6.2, RPL23AP93, OR10AB1P, RAC1P6, CNOT7P2, IGBP1P3, ALOX12P1, RP11-635O16.1, ZNF174, RP5-828K20.1, AC112198.1, RP11-227D13.2, RP11-206P5.1, DSTNP4, ENO1P3, SUGT1P2, KRT18P57, NAT8B,
RP11-261C10.8, UTY, ACE3P, TNPO1P3, IGBP1P5, CUZD1, AC005255.6, RP11-277I20.3, SLC6A3, RPL23AP32, ENO1P2, RP11-357K9.2, DEFA10P, EIF4A1P8, RP11-611L7.2, FSCB, NFE2, LILRB5, FOXR2, RBM22P1, RP11-700P18.1, RP11-497H16.5, CT45A11P, TRIM7, RFT1,
OR7E101P, GAPDHP75, DUX4L51, CFL1P2, NYX, VN1R1, COL6A4P2, OR51G2, RP11-578O24.2, HNRNPA1P68, SERF1A, TMEM253, PKMP2, TTC23, RPS20P33, KIF4B, FSAF1, CHAF1A, FDPSP8, MSNP1, NCR3, RCC2P7, CTB-167G5.6, RPL23AP34, GHDC,
HMGB1P27, SNRPD1, PALM2AKAP2, PSAPL1, AC074141.1, FAM216A, PGBD3, PRAMEF2, ZNF835, EIF4A1P9, SPATA3, KRT8P12, OSTCP1, MFAP1, RPS2P52, NPAP1P2, HMGB3P8, CWH43, MRLN, GJD2, SLC47A2, TBX6, FAM90A27P, KDSR, NODAL,
CENPIP1, POFUT3, MAPK8, BCO2, ABCB10P1, ZNF544, MSANTD2, MTCO1P25, CT45A2, RNF39, NDUFA5P11, NIM1K, ZNF676, TSPO2, DUSP28, TERB1, RP11-793H13.10, FRMPD1, ZP4, TNPO1P2, RP11-234A1.1, CYP27B1, QRSL1P3, OR2AT4, RP11-667M19.9,
SOCS7, CCDC170, RP11-20L24.1, FDPSP5, AC011242.5, SPATA7, LTB4R, AC013410.1, RP1-140J1.4, LETM2, SAYSD1, BPIFA3, SYN3, AC024560.3, KYAT3, TRIM5, RP11-175P13.3, RP4-775C13.1, ZNF711, UBXN1, ZCCHC18, CTD-2262B20.1, FDPSP1, ARAP3, AC009060.2,
MYOCD, HSH2D, ITK, HCG27, TMPRSS11BNL, VMAC, RP1-232L22__B.1, TMEM78, POMZP3, LGI4, NSMCE1, CEP57L1, PLEKHD1, TUBB8P7, RNF138P1, RCN1P2, ZYG11A, FBXL22, CLIC4P1, LINC02693, ZNF773, CIMAP1D, KLF8, AC111200.2, CCDC74BP1,
KIR2DL1, AF111168.1, TH, AGBL2, NUP35, PPP1R14BP2, DNMT1, MAN1C1, FAR2P2, ZNF385C, PRR23C, SEC14L1P1, PPP2R3B, VPS33A, RNF220, CNTNAP3P1, RP1-164F3.8, LL0XNC01-116E7.1, GRAMD4P7, RP11-757F18.3, RP11-333E13.4, MTCO1P55, MTND5P11, PEX5L, TAS2R3,
TARS3, TRIM6, DHRS1, ACSBG1, HECTD3, PRKCE, IL17RD, DGAT2, GGCX, LOXL3, RCE1, GFOD2, LINC03042, CCT6A3P, ARHGAP6, RP11-169L17.3, KATNB1, MSS51, RP11-844P9.2, RP11-458D21.5, GABRA2, RASGRF1, IGSF3, PRPF39, NTRK1,
CTSW, LYPD5, ZNF414, RALGPS1, APOBEC3D, FBXW10, PCBD2, ERCC8, JMJD6, CA14, RP11-454F8.2, IFNG, EGFLAM, APC2, TAS2R43, SCN2B, FBXW12, DYNAP, ZSCAN12, KLHL2, CD3D, KRT8P1, AP1S3, ABR, LMX1A,
PTPN6, LRRC8E, RP11-178L8.4, TLCD3A, TRGC2, H3P16, RIBC2, PPM1M, PLEKHH3, ZNF648, ACKR1, FNBP4, PGAM1P11, FXN, CLK3, COLQ, SLC25A45, CATIP, TMEM102, RASGEF1B, ALG9, FLII, DPH2, RPL17P50, KLF2P4,
CACNG8, CTD-3148I10.9, RP11-492I2.1, NOP14, ZNF580, GU182352.1, PLA2G6, RP11-759A9.2, RP11-530N7.2, DYNC2LI1, SLC25A5P3, NR3C2, MNS1, L3MBTL4, SLC4A1, ENHO, CALHM5, IMP4, ACTG1P20, CTC-281F24.5, RP11-812E19.12, SOWAHD, INSC, PAWRP1, CLCN4

Transcription factor: FOXD2 (forkhead box D2)
